Organism: Mus musculus
Source: Mouse Genome Informatics, Mammalian Phenotype annotations of single-gene genotypes

Genes whose perturbation gives this phenotype (2):
- Nf1 (neurofibromin 1): Nf1<tm1Fcr>/Nf1<tm1Fcr> PMID:7926784
- Fbn1 (fibrillin 1): Fbn1<tm2Rmz>/Fbn1<tm2Rmz> PMID:10097121

Further genes annotated to more specific terms (3):
Ccn3, Nkx3-2, Sox11

Phenotype: enlarged chest
wider diameter, or distended chest cavity
Identifier: MP:0001267
Synonyms: increased chest size
Parent terms: is a abnormal chest morphology
Child terms with annotated genes: barrel chest (3)
